Organism: Rattus norvegicus
Source: Gene Ontology annotations
Aspect: biological process
Evidence codes: IBA biological aspect of ancestor; IEA electronic annotation; ISO sequence orthology; ISS sequence or structural similarity

Genes annotated directly (3):
- Akr1a1 (aldo-keto reductase family 1 member A1): acts upstream of or within, ISO | involved in, IEA
- Aldh2: involved in, ISS; IBA; ISO
- Aldh3b1: acts upstream of or within, ISO

Genes annotated directly: involved in, IBA (5):
Aldh1a1, Aldh1a2, Aldh1a3, Aldh1a7, Aldh1b1

Further genes annotated to more specific terms (13):
- Gatd1 (glutamine amidotransferase class 1 domain containing 1)
- Adh5 (alcohol dehydrogenase 5 (class III), chi polypeptide)
- Esd (esterase D)
- Hoga1 (4-hydroxy-2-oxoglutarate aldolase 1)
- Agxt2 (alanine-glyoxylate aminotransferase 2)
- Park7 (Parkinsonism associated deglycase)
- Haghl (hydroxyacylglutathione hydrolase-like)
- ENSRNOG00000069013
- Agxt (alanine--glyoxylate aminotransferase)
- Hagh (hydroxyacyl glutathione hydrolase)
- Adh4 (alcohol dehydrogenase 4 (class II), pi polypeptide)
- Pdxp (pyridoxal phosphatase)
- Pnkd (PNKD metallo-beta-lactamase domain containing)

GO term: aldehyde catabolic process
The chemical reactions and pathways resulting in the breakdown of aldehydes, any organic compound with the formula R-CH=O.
Identifier: GO:0046185
Synonyms: aldehyde breakdown; aldehyde catabolism; aldehyde degradation
Parent terms: is a aldehyde metabolic process; is a catabolic process
Child terms with annotated genes: glyoxylate catabolic process (3); pyridoxal 5'-phosphate catabolic process (1); formaldehyde catabolic process (3); methylglyoxal catabolic process (6); glyoxal catabolic process (1)
